# PMC3067333__F5

Organism: Homo sapiens
Source: Harmonizome dataset PFOCR Pathway Figure Associations 2023
Set type: pathway

Schematic presentation of Nag PTS and parts of the central metabolism of R (Pathway Figure Optical Character Recognition, )

Genes (7):
- EDA (ectodysplasin A)
- HPR (haptoglobin-related protein)
- PTS (6-pyruvoyltetrahydropterin synthase)
- PHB1 (prohibitin 1)
- PDHB (pyruvate dehydrogenase E1 subunit beta)
- PDHA1 (pyruvate dehydrogenase E1 subunit alpha 1)
- G6PD (glucose-6-phosphate dehydrogenase)

Study: PMC3067333
Link: https://pfocr.wikipathways.org/figures/PMC3067333__F5.html
